# PRDM12

Organism: Homo sapiens
Source: miEAA, miRTarBase mature

microRNAs (12):
- hsa-miR-3126-5p
- hsa-miR-4710
- hsa-miR-6875-5p
- hsa-miR-6130
- hsa-miR-4302
- hsa-miR-4632-3p
- hsa-miR-6834-5p
- hsa-miR-6733-3p
- hsa-miR-6133
- hsa-miR-6127
- hsa-miR-4510
- hsa-miR-6129
